galanin receptor binding (GO:0031763)
Homo sapiens, miEAA, GO Annotations indirect mature

microRNAs (8):
hsa-miR-20a-3p hsa-miR-345-5p hsa-miR-4522 hsa-miR-4671-5p hsa-miR-4699-5p hsa-miR-7151-5p hsa-miR-885-5p hsa-miR-889-5p
